# Stat5b (signal transducer and activator of transcription 5B)

Organism: Mus musculus
Source: RegNetwork

Targets (765):
Ranbp1, Nop9, Asb3, mmu-miR-466f-5p, Stc1, Mir3964, Zscan10, Flt3, mmu-miR-3081-3p, mmu-miR-92a-1-5p, mmu-miR-181a-5p, Id3, Egfr, Ift80, mmu-miR-574-3p, mmu-miR-881-3p, Or5o1, Nt5c2, 4930487H11Rik, Cish, Atp1b4, mmu-miR-344c-5p, mmu-miR-19b-1-5p, mmu-miR-876-5p, Crebbp,
Fam124a, Pik3r5, Mir410, Ptpn2, 8430436N08Rik, Ap4m1, Dbp, mmu-miR-344d-3p, Sarm1, Mir6420, Imp3, mmu-miR-344h-5p, Ikzf4, mmu-miR-669c-5p, mmu-miR-20a-5p, mmu-miR-496a-5p, mmu-miR-3089-3p, Mir2861, Glra2, Alg14, R3hdm2, mmu-miR-666-5p, mmu-miR-3084-5p, Mir3064, Gal3st1,
mmu-miR-135a-5p, mmu-miR-3098-5p, Polr1a, mmu-miR-146b-3p, Fcgr1, Abi1, mmu-miR-574-5p, mmu-miR-1966-3p, Mir412, Pla2g3, mmu-miR-329-5p, Ssbp4, Slc9a5, Fbxl9, Cdkn2c, Mir3089, mmu-miR-483-5p, Mir669i, mmu-miR-323-3p, Usp6nl, Bik, mmu-miR-144-3p, Xpo5, Mir6346, Gm4262,
Cep41, Mir26b, Kif4, Rit1, Ascl3, Coq8b, Clec1b, Thpo, mmu-miR-669d-5p, Ccnd2, Mir20a, mmu-miR-29b-3p, Itih1, Gm20597, mmu-miR-669a-5p, Mir1906-2, Prr5l, Mir18, Slc26a6, Mir92-1, Psmd3, Nppc, mmu-miR-423-5p, Prpf4, Gm15772,
mmu-miR-5618-3p, mmu-miR-3110-5p, Brat1, Zbtb3, Ly6h, mmu-miR-551b-3p, mmu-miR-150-5p, Socs1, mmu-miR-669b-3p, mmu-miR-486-5p, Mrpl10, Spata6l, Slc22a15, Hoxc8, Msx1, Ankrd39, mmu-miR-742-3p, 2500004C02Rik, Gltpd2, Snord37, mmu-miR-92a-3p, Arid4b, Vwa7, Lcmt2, Mir711,
2610016A17Rik, Ythdf2, Bcl6, Armc8, Mir543, Txndc17, mmu-miR-5620-3p, mmu-miR-3067-3p, mmu-miR-128-3p, mmu-miR-671-5p, Asph, Kcnk6, Mir3961, Jak3, 4930528P14Rik, Scaf11, mmu-miR-140-3p, Itih4, Hoxa2, 4921531C22Rik, Arrdc5, Kera, mmu-miR-324-5p, Gramd2a, Pola1,
Abcc4, Lrrc8b, mmu-miR-463-3p, Mir6419, Ddx19b, mmu-miR-181b-1-3p, Tal1, Tmem74b, Dda1, Edn2, Zfp689, mmu-miR-328-3p, Mir873b, 4921511C10Rik, Mir92b, mmu-miR-149-3p, Skida1, Nr2f1os, mmu-miR-344d-3-5p, Pcdhga3, mmu-miR-5618-5p, mmu-miR-218-2-3p, mmu-miR-1193-3p, Lonrf1, Cdk16,
mmu-miR-1897-3p, Dctn5, Tmprss13, mmu-miR-463-5p, Prph, Gm15941, Dact1, Mir6408, 4930542C21Rik, Dennd4a, Bmpr1b, Pias2, Ambp, Diablo, mmu-miR-1197-5p, Map3k14, Mir6368, Mir6402, Mapk10, Rbis, Atp5pd, mmu-let-7b-5p, Tmed2, Kit, mmu-miR-96-3p,
Sptbn2, Osm, mmu-miR-669d-3p, Slamf8, Ilk, Krt15, Mir494, Drc7, Dclre1c, mmu-miR-1b-5p, mmu-miR-669d-2-3p, Pias4, Vcan, Irf1, Or11q2, Fga, Calb2, mmu-miR-146b-5p, mmu-miR-679-3p, Pnkd, Sphk1, mmu-miR-3067-5p, mmu-let-7b-3p, mmu-miR-878-3p, mmu-miR-743a-3p,
Mir6357, mmu-miR-421-5p, mmu-miR-410-3p, mmu-miR-669a-3p, mmu-miR-374b-3p, Prr3, Gen1, mmu-miR-323-5p, Hcn4, Trappc11, Bcl2l12, Tfap2c, Socs2, mmu-miR-877-3p, mmu-miR-344g-3p, Fam13c, Irf2bp1, Mir758, Mir666, mmu-miR-3110-3p, mmu-miR-140-5p, mmu-miR-184-3p, Mir3470a, Rdh1, mmu-miR-3098-3p,
Samd3, Prok1, Ppp2r3a, mmu-miR-3089-5p, Ripk1, Mrpl34, Man1a, mmu-miR-132-5p, Pcdh19, mmu-miR-154-5p, Mir5097, mmu-miR-148b-3p, Mir6337, Mir6395, mmu-miR-465a-5p, Etv5, Utp15, Ctps1, Casr, Mpped2, Ms4a18, Ptpn1, mmu-miR-383-5p, Gpr179, Rreb1,
Mir130c, Mir1197, mmu-miR-1193-5p, Mir1971, Slc9a6, Zdhhc20, Fermt2, Ndufs2, Mir409, Tbx15, Cert1, Pim2, mmu-miR-409-3p, mmu-miR-5615-5p, Hoxb8, mmu-miR-466a-3p, Zpld1, mmu-miR-504-5p, Clic4, Sim2, Pclo, Tmem43, mmu-miR-15b-3p, Gad1, mmu-miR-218-1-3p,
mmu-miR-770-3p, Sympk, mmu-miR-1b-3p, Mir759, Jak1, mmu-miR-1249-3p, Jak2, Kctd1, mmu-miR-466f-3p, D730045A05Rik, Gtf3c5, mmu-miR-297a-3p, Oxa1l, mmu-miR-149-5p, Mir6341, Pgrmc1, Sncb, mmu-miR-128-2-5p, mmu-miR-467e-3p, Angpt1, mmu-miR-758-5p, mmu-miR-380-5p, Cacna1e, Mir146b, mmu-miR-743b-5p,
2810433D01Rik, Rgl3, F9, mmu-miR-132-3p, Med24, Txk, Adamts12, mmu-miR-466p-5p, mmu-miR-369-3p, mmu-miR-423-3p, Rab10, mmu-miR-880-5p, Mansc1, Il18bp, Slc26a4, Sdc4, Mir6404, Tcn2, Mir1904, Mir804, Nhlrc1, F420014N23Rik, Hoxb7, Meg3, Gart,
Zfp566, Acaa2, mmu-miR-328-5p, Cnot6, Mir682, Mir5130, Pitpnb, AY512931, Mir6403, Slc25a14, F2rl1, Crem, Ghr, Mir1906-1, Mir133c, Cers6, mmu-miR-669h-3p, Ryr2, Mir3099, mmu-miR-465b-3p, Stat1, mmu-miR-877-5p, Wnt5a, Mir467g, Lmo1,
Cxcl14, Socs5, Sgip1, mmu-miR-669c-3p, mmu-miR-1929-3p, Polg2, Pias1, Socs3, Mir687, Mir3081, mmu-miR-19a-5p, mmu-miR-377-5p, mmu-miR-183-5p, Pold3, Plec, mmu-miR-383-3p, Rp1l1, mmu-miR-218-5p, Enpp2, Spef1, mmu-miR-374c-3p, Ank3, C030034L19Rik, Or6c3, mmu-miR-467d-3p,
mmu-miR-466a-5p, mmu-miR-181b-2-3p, mmu-miR-184-5p, Gm10440, mmu-miR-344b-3p, Socs4, mmu-miR-1298-3p, Bhlhe22, Ptges3l, mmu-miR-374b-5p, Mir6353, mmu-miR-878-5p, Tlcd1, Ccnd3, Mir6244, Bclaf1, Col6a5, mmu-miR-3068-3p, Trim3, mmu-miR-26b-3p, mmu-miR-344f-3p, Mir1945, mmu-miR-669h-5p, Tmem60, Cel,
Retreg1, Nptx2, G630025P09Rik, Lpp, mmu-miR-1897-5p, Lims1, Cbl, Arf3, Elmo1, Mir541, Pcdhb19, H1f8, Noa1, mmu-miR-92b-3p, mmu-miR-412-3p, mmu-miR-151-3p, mmu-miR-144-5p, Arhgap36, Mir6541, mmu-miR-412-5p, mmu-miR-1197-3p, Chst14, Lrp1b, Mir154, Emilin1,
mmu-miR-380-3p, Mccc2, Oscar, Mef2c, Xkr6, Mapk12, Bcr, Orc4, Egr1, mmu-miR-151-5p, mmu-miR-3084-3p, Csn1s1, mmu-miR-3068-5p, mmu-miR-3099-3p, Rasa1, mmu-miR-344h-3p, Mtx3, mmu-miR-669l-3p, Fat2, Grhl1, Mir717, Nckap5, A630075F10Rik, mmu-miR-183-3p, Aebp1,
mmu-miR-3081-5p, Bmp15, Rgs20, mmu-miR-409-5p, Vasn, Psd, Mir380, Homer2, Bcl2l1, Satb1, mmu-miR-466o-3p, Mir3970, Ubd, Arhgap44, mmu-miR-29a-5p, Ecel1, mmu-miR-1929-5p, Etv3, mmu-miR-378a-5p, Vrk1, Stat5a, Cep15, Marchf11, mmu-miR-3099-5p, Esco2,
Ganab, mmu-miR-16-2-3p, Tspan6, mmu-miR-297a-5p, mmu-miR-3073a-3p, Pdf, Pcsk5, Mir218-2, Dtx2, Abl1, Atxn7l2, Eif4e, Lta, mmu-miR-212-3p, mmu-miR-26b-5p, mmu-miR-344c-3p, Lpo, mmu-miR-344f-5p, Mir145a, mmu-miR-340-5p, mmu-miR-541-5p, mmu-miR-5627-5p, Gm14204, mmu-miR-3073a-5p, Sertad3,
mmu-miR-3064-3p, Pdlim2, Mir329, C1qc, Pias3, Masp2, mmu-miR-881-5p, Ccdc14, Rras, mmu-miR-5627-3p, Amigo3, Adgrl2, Hhatl, Lppos, mmu-miR-5620-5p, Mir6390, mmu-miR-18a-3p, mmu-miR-494-3p, Ccnd1, Serpini1, mmu-miR-743a-5p, Slc50a1, Snx16, Pcolce, mmu-miR-92b-5p,
mmu-miR-181b-5p, Ift70b, mmu-miR-541-3p, mmu-miR-1298-5p, Sh3gl2, Dlx4os, Mir1956, Klf5, Spin4, mmu-miR-1957b, Prkd1, mmu-miR-504-3p, mmu-miR-212-5p, mmu-miR-543-5p, mmu-miR-145a-3p, Strada, Pim1, mmu-miR-679-5p, mmu-miR-666-3p, mmu-miR-3072-5p, mmu-miR-19b-3p, Mir19b-1, Mir5113, mmu-miR-297c-5p, Rarg,
Tnf, Zfp672, mmu-miR-26a-1-3p, Jun, mmu-miR-3064-5p, Sgpp1, Hace1, mmu-miR-378a-3p, Cpsf2, Zfp579, Mir3960, mmu-miR-154-3p, Wdr25, Mir28c, Hypk, Mir377, Mir1907, mmu-miR-17-3p, mmu-miR-876-3p, Lrp6, mmu-miR-135a-1-3p, Nhlh2, Pklr, BC065397, mmu-miR-421-3p,
Gja5, Phactr3, mmu-miR-344g-5p, Adamts1, Itpkc, mmu-let-7c-2-3p, Bet1, Cxcl17, Hook2, Adam29, mmu-miR-19a-3p, Mir466j, Mir1193, Mapk14, Mir17hg, Ehmt2, Mir679, 4732471J01Rik, Gm8179, Kcnq4, Mir496a, Boc, Sdhaf2, mmu-miR-1966-5p, Cox5b,
mmu-miR-758-3p, Map2k3, mmu-miR-15b-5p, mmu-miR-486-3p, Tsn, Syt6, mmu-miR-1249-5p, Tyk2, mmu-miR-377-3p, Apbb1, mmu-miR-466l-3p, mmu-miR-329-3p, Dusp1, Mir451a, Vax1, mmu-miR-483-3p, Fut8, Hjv, mmu-miR-1251-5p, Mir323, Erbb4, mmu-miR-96-5p, mmu-miR-466p-3p, mmu-miR-374c-5p, Wsb1,
Glycam1, Pfkfb4, Ncdn, mmu-miR-880-3p, Muc13, mmu-miR-20a-3p, Epb41l1, mmu-miR-344b-5p, Hsd3b7, mmu-miR-669l-5p, mmu-miR-26a-5p, Pdcd4, mmu-miR-692, mmu-miR-465a-3p, Ints5, Myc, Nfe2, Ralyl, mmu-miR-148b-5p, Gm10069, Mir19a, mmu-miR-742-5p, Gria2, mmu-miR-3092-5p, mmu-miR-29b-1-5p,
mmu-miR-17-5p, Irak4, Slc18a1, mmu-miR-3077-5p, mmu-miR-466o-5p, mmu-miR-18a-5p, mmu-miR-29a-3p, Gsk3a, Mir1942, Rnf41, mmu-miR-465b-5p, Mir1958, Ep300, Mir17, mmu-miR-324-3p, Mnt, mmu-miR-543-3p, Slamf1, Atp1a2, Rab3il1, Tpst1, mmu-miR-340-3p, Mir706, Vip, Prss27,
mmu-miR-369-5p, H6pd, Rpl26, T, Gja10, mmu-miR-494-5p, Tgfb3, Or2k2, Med9, Cpeb4, Rbm18, Mir369, Zfp652, mmu-let-7c-5p, mmu-miR-3077-3p, mmu-miR-145a-5p, mmu-miR-671-3p, Slc13a1, mmu-miR-496a-3p, Nrxn3, mmu-miR-181a-1-3p, Irf9, mmu-miR-770-5p, Zpbp, Mir6379,
Cacna1d, Socs7, Shank2, Lama1, Actbl2, Hoxb3, 0610040F04Rik, Tmem253, mmu-miR-16-5p, Gfap, mmu-miR-467d-5p, Pheta2, mmu-miR-150-3p, Steap4, mmu-miR-467e-5p, Syt5, Mir710, Rad54l2, Ap1g2, Ccl2, Tbx1, mmu-miR-466l-5p, Mir1895, A630012P03Rik, Hoxb4,
Btbd9, mmu-miR-3092-3p, mmu-miR-743b-3p, mmu-miR-410-5p, Xkr9, mmu-miR-297c-3p, Trim10, Sod1, Gmppb, Mir6342, mmu-miR-551b-5p, mmu-miR-1251-3p, Jade3, mmu-miR-3072-3p, Anxa7
